Organism: Homo sapiens
Source: Harmonizome dataset Kinase Library Serine Threonine Kinome Atlas
Set type: kinase
Association: substrate-kinase associations from high-thorughput phosphoproteomics data
Measurement: protein phosphorylation by PSPA

Genes (100):
C1orf174 PDLIM3 FTO JUND SEMA6A CCDC88A AKAP13 TERF2IP C1orf52 VTN RBM19 MAP7D3 LMO7 PLXNB2 MAP2K2 MAP2K1 ZAP70 PTK2 NEB RGPD3 TNS1 MKI67 TRAT1 MRE11 STAU2
ABCC5 MARS1 LTV1 TBC1D1 DOK3 RBL2 UFL1 PLEKHA3 SATB2 SUGT1 PHIP GAREM1 HDGFL2 UIMC1 SLFN11 ATG2B TANC2 FPR2 HINT1 RHOBTB3 TVP23B GPATCH8 PDZK1IP1 RANBP2 SLC7A14
PTPN13 INF2 SLC45A4 SNW1 HCLS1 PNPO ABL2 HNRNPK LAIR1 JAK1 KLF5 HK2 CAMLG SLC4A1 PIMREG ENO1 RHEX PCNT MARK2 SSX2IP HNRNPA0 SUPT5H DOCK7 PPIA SYNM
DENND4A RHBDF2 NOS3 PKM BANF1 JMJD1C HNRNPH3 NUMB NELFE TOPORS CTTN DDX1 WDFY3 AGO2 BRD2 BRD3 CAVIN3 RPA2 RNF19A TRIP6 CCDC8 MIA3 F2R KIAA1143 TP53

Set: ULK2
unc-51 like autophagy activating kinase 2. This gene encodes a protein that is similar to a serine/threonine kinase in C. elegans which is involved in axonal elongation. The structure of this protein is similar to the C. elegans protein in that both proteins have an N-terminal kinase domain, a central proline/serine rich (PS) domain, and a C-terminal (C) domain. The gene is located within the Smith-Magenis syndrome region on chromosome 17. Alternatively spliced transcript variants encoding the same protein have been identified. [provided by RefSeq, Dec 2008] (NCBI Entrez Gene Database, 9706)
